# GOBP_CYTOPLASMIC_STRESS_GRANULE_DISASSEMBLY

Organism: Mus musculus
Source: MSigDB 2026.2.Mm, GO biological process

cytoplasmic stress granule disassembly

Members (7):
Zfand1, Trim21, Dyrk3, Vcp, Klc1, Faf2, Kif5b

Exact source: GO:0035617
